negative regulation of lipoprotein lipid oxidation (GO:0060588)
Rattus norvegicus, miEAA, GO Annotations indirect mature

microRNAs (1):
rno-miR-423-3p
